Organism: Homo sapiens
Source: ChEA3 tissue library, liver
Content: genes co-expressed with the factor in samples of this tissue

Co-expressed genes (300):
BTBD2, MBD3, CTDSP1, RAB11B, RING1, PCED1A, IRF2BP1, ZNF444, MAP2K7, WIZ, FBXW4, SORBS3, LTBP3, ZNF579, ZDHHC8, USF2, REXO1, TRIR, UBXN6, PRR14, NR2F6, TMEM259, AGAP3, ERF, LRP3,
EPN1, RFNG, TNFSF12, CHST14, MIB2, CTBP1, XAB2, PTOV1, POLRMT, TMUB1, SIX5, FAAP100, PPP1R12C, RNF208, MAP3K11, CCDC106, ZNF787, TLE5, MPND, FBXO46, NOP53, INAFM1, ZNF784, INO80B, CAPN15,
ZBTB22, FBRSL1, DVL1, ZNF282, TSC2, ABHD8, SLC2A4RG, ZNF362, CHST13, MAP3K10, TELO2, MARK4, GIGYF1, ZNF865, PPP1R37, LZTR1, TYK2, SSBP4, LMF2, HDAC5, NFKBIL1, MYPOP, CENPB, STX10, HEXD,
TRMT2A, SELENOO, LOC440461, YJU2B, SLC38A10, HDAC10, UBALD1, PCBP4, ENTREP3, VPS51, CTD-2192J16.22, GGA1, TBCD, DYRK1B, RPL28, EVA1B, PIAS4, RFX1, CLASRP, MED16, TAB1, APBA3, CCHCR1, SF3A2, BRAT1,
TBC1D17, RHBDD3, SH2B1, KAT2A, SLC12A9, RNPEPL1, NPEPL1, RPS28, EML3, CEMP1, MAP2K2, CEP164, SHC2, CTB-50L17.10, DTX3, C8orf82, YIPF2, AKT2, VEGFB, IDUA, TIGD5, OGFR, GHDC, FIZ1, OBSL1,
BICRA, ZNF768, GAA, DUS3L, MZF1, ZFTRAF1, DUS1L, ZNF513, COL18A1, WASH7P, SOX13, TBKBP1, UCKL1, D2HGDH, MZT2B, SAMD1, HSPB1, NELFA, HSF4, QTRT1, MCRIP1, CACTIN, VPS37D, SCAF1, KLF16,
ZNF653, TMEM150A, ABHD16B, FRS3, EEF1D, MTSS2, FBLN7, PTPN23, HCFC1R1, ZNF503, EIF3G, PATZ1, CPSF1, PLPPR2, ANO8, TOM1, CRTC1, CROCC, SH3GLB2, RPS16, BRD4, MTA1, MXD4, MEF2B, CAMSAP3,
PACSIN3, ZNF219, UPK3BL1, NISCH, DNAJB2, NCKAP5L, CIC, PRX, CLCN7, ZNF837, FAM3A, ENKD1, FBRS, PRKRIP1, ZNF316, ZC3H3, CAPS, LTBP4, EMC10, MED15, MEX3D, WASH3P, ADRA2C, BRF1, GATD1,
MTG1, FAM229A, LRRC75B, INPP5E, LRRC45, BRI3, SLC29A4, B4GALT2, ZNF517, CARM1, ATF6B, CERS4, ZNF428, ZNF580, STARD10, GLI4, LEMD2, ZNF512B, FGFRL1, LIMS2, ALG12, FAM222A, CPLX1, PHLDB3, PTMS,
SGTA, PPP2R3B, SLC19A1, MCOLN1, SIN3B, ZMIZ2, CDK10, RANBP3, ZNF76, MEN1, SGSM2, DDAH2, RP11-2C24.9, HSF1, GSDMD, IFFO1, B3GAT3, C11orf68, FAAP20, RPLP2, ARSA, GPS1, RGL2, AP2A2, ABHD17A,
FASTK, TNRC18, ZBTB17, FZR1, TP53I13, SART1, SEMA4C, ZNF628, CSNK1G2, RPS15, RAC3, UBA52, E4F1, SYMPK, INTS11, PPP6R2, RPS9, CDC42EP1, MMP23B, TOP1MT, TEPSIN, CTSZ, BOP1, TEAD3, EEFSEC,
SLC26A1, AMDHD2, KCNC3, CRTC2, RGS12, RPL36, RUSF1, SOBP, RBM42, ANKRD23, FLOT1, PAK4, MAP3K6, MAN2C1, CLK2, STRN4, MBD6, RP4-800G7.2, CAPNS1, FLYWCH1, PACS2, SH3GL1P3, LZTS2, ANAPC2, AHDC1

Transcription factor: ZNF358 (zinc finger protein 358)
